# anxiety disorder

Organism: Rattus norvegicus
Source: Alliance of Genome Resources disease annotations
Evidence codes: IDA direct assay; IEA electronic annotation; IEP expression pattern; IMP mutant phenotype

A cognitive disorder that involves an excessive, irrational dread of everyday situations.

Associated genes (49):
- Crp (C-reactive protein): marker via orthology, IEA based on CRP (Hsa)
- Npy1r (neuropeptide Y receptor Y1): implicated, IDA PMID:21803058
- Ncor1 (nuclear receptor co-repressor 1): implicated, IMP PMID:20051490
- Ntrk2 (neurotrophic receptor tyrosine kinase 2): marker, IEP PMID:18322102
- L1cam (L1 cell adhesion molecule): marker, IEP PMID:19746433
- Tsc2 (TSC complex subunit 2): implicated via orthology, IEA based on tsc2 (Dre)
- Htr1b (5-hydroxytryptamine receptor 1B): implicated, IDA PMID:12040062
- Pomc (proopiomelanocortin): marker, IEP PMID:28575455
- Crhbp (corticotropin releasing hormone binding protein): implicated via orthology, IEA based on CRHBP (Hsa)
- Lef1 (lymphoid enhancer binding factor 1): implicated via orthology, IEA based on lef1 (Dre)
- Npy (neuropeptide Y): implicated via orthology, IEA based on NPY (Hsa)
- Gad1 (glutamate decarboxylase 1): marker, IEP PMID:28986280 | implicated via orthology, IEA based on GAD1 (Hsa)
- Htr2c (5-hydroxytryptamine receptor 2C): implicated, IDA PMID:17074317
- Slc6a4 (solute carrier family 6 member 4): implicated, IMP PMID:18295409; IMP (Slc6a4<m1Hubr>) PMID:18295409 | implicated via orthology, IEA based on SLC6A4 (Hsa)
- Elk1 (ETS transcription factor ELK1): marker, IEP PMID:18322102
- Slc18a2 (solute carrier family 18 member A2): implicated via orthology, IEA based on slc18a2 (Dre)
- Manea (mannosidase, endo-alpha): implicated via orthology, IEA based on MANEA (Hsa)
- Cyp3a2 (cytochrome P450, family 3, subfamily a, polypeptide 2): implicated, IMP PMID:17376576
- Mc4r (melanocortin 4 receptor): marker, IEP PMID:28575455
- Avp (arginine vasopressin): implicated, IDA PMID:31386210
- Ctnnd2 (catenin delta 2): implicated via orthology, IEA based on CTNND2 (Hsa)
- Htr1a (5-hydroxytryptamine receptor 1A): marker, IEP PMID:32007493 | implicated via orthology, IEA based on HTR1A (Hsa), Htr1a (Mmu)
- Hcn1 (hyperpolarization-activated cyclic nucleotide-gated potassium channel 1): implicated, IMP PMID:22884333
- Sat1 (spermidine/spermine N1-acetyl transferase 1): implicated via orthology, IEA based on SAT1 (Hsa)
- Nodal (nodal growth differentiation factor): implicated via orthology, IEA based on spaw (Dre)
- Scn2a (sodium voltage-gated channel alpha subunit 2): implicated via orthology, IEA based on scn1lab (Dre)
- Fntb (farnesyltransferase, CAAX box, subunit beta): implicated via orthology, IEA based on FNTB (Hsa)
- Hdac2 (histone deacetylase 2): marker, IEP PMID:25814047 | implicated, IMP PMID:23485013
- Sms-ps2 (spermine synthase, pseudogene 2): implicated via orthology, IEA based on SMS (Hsa)
- Tph2 (tryptophan hydroxylase 2): implicated, IMP PMID:21182901 | implicated via orthology, IEA based on TPH2 (Hsa)
- Avpr1b (arginine vasopressin receptor 1B): implicated, IMP PMID:24654684
- Htr7 (5-hydroxytryptamine receptor 7): implicated, IMP PMID:16828124
- Scn7a (sodium voltage-gated channel alpha subunit 7): implicated via orthology, IEA based on scn1lab (Dre)
- Dnmt3b (DNA methyltransferase 3 beta): marker, IEP PMID:23529784
- Smsl1 (spermine synthase like 1): implicated via orthology, IEA based on SMS (Hsa)
- Cnr2 (cannabinoid receptor 2): implicated via orthology, IEA based on cnr2 (Dre)
- Drd2 (dopamine receptor D2): implicated via orthology, IEA based on DRD2 (Hsa)
- Homer1 (homer scaffold protein 1): implicated, IMP PMID:15691715
- Scn1a (sodium voltage-gated channel alpha subunit 1): implicated via orthology, IEA based on scn1lab (Dre)
- Bdnf (brain-derived neurotrophic factor): marker, IEP PMID:25283985; IEP PMID:18322102; IEP PMID:24103311; 1 more
- Scn9a (sodium voltage-gated channel alpha subunit 9): implicated via orthology, IEA based on scn1lab (Dre)
- Gdnf (glial cell derived neurotrophic factor): implicated via orthology, IEA based on GDNF (Hsa)
- Arc (activity-regulated cytoskeleton-associated protein): marker, IEP PMID:21182574; IEP PMID:24103311; IEP PMID:25814047 | implicated, IMP PMID:18322102
- Scn3a (sodium voltage-gated channel alpha subunit 3): implicated via orthology, IEA based on scn1lab (Dre)
- Creb1 (cAMP responsive element binding protein 1): marker, IEP PMID:18322102
- Npy2r (neuropeptide Y receptor Y2): marker, IEP PMID:21195134 | implicated, IMP PMID:23639035
- Sms (spermine synthase): implicated via orthology, IEA based on SMS (Hsa)
- Esr2 (estrogen receptor 2): implicated, IDA PMID:24015243; IDA PMID:24631553
- Adra2a (adrenoceptor alpha 2A): implicated, IMP PMID:21669254

Further genes annotated to more specific terms (38):
Ache, Adcyap1r1, Ank3, Bax, Bcl2, Casp12, Casp9, Cckbr, Cntnap2, Comt, Crh, Dbh, Gnas, Gnb3, Gper1, Grin2a, Hras, Hrasl1, Hspa5, Htr2a, Il2, Maoa, Mbl2, Mdm2, Med12,
mt-Nd2, Ngf, Nppb, Nps, Npsr1, Nr3c1, Oprm1, Pdia3, Sigmar1, Slc6a2, Slc6a3, Wfs1, Zfp462

Identifier: DOID:2030
Synonyms: anxiety; anxiety disorders; anxiety neuroses; anxiety state; neurotic anxiety state
Parent terms: is a cognitive disorder
Child terms with annotated genes: separation anxiety disorder (1); obsessive-compulsive disorder (8); neurocirculatory asthenia (8); generalized anxiety disorder (6); post-traumatic stress disorder (18); phobic disorder (4); panic disorder (9); acute stress disorder (21)
